Gene list: PMC2742312-1479-7364-3-3-221-S3.PDF-369-NFIX NFIX
Species: Homo sapiens
Database: Enrichr library Rummagene transcription factors
Study: PMC2742312
Set type: gene sets mined from supplementary tables of open-access papers
Resource: https://rummagene.com/

Genes (13):
- GIPC1 (GIPC PDZ domain containing family member 1)
- HACL2 (2-hydroxyacyl-CoA lyase 2)
- AKAP8 (A-kinase anchoring protein 8)
- LYL1 (LYL1 basic helix-loop-helix family member)
- PRKACA (protein kinase cAMP-activated catalytic subunit alpha)
- PTGER1 (prostaglandin E receptor 1)
- NACC1 (nucleus accumbens associated 1)
- ASF1B (anti-silencing function 1B histone chaperone)
- PKN1 (protein kinase N1)
- ADGRL1 (adhesion G protein-coupled receptor L1)
- TECR (trans-2,3-enoyl-CoA reductase)
- IER2 (immediate early response 2)
- RFX1 (regulatory factor X1)
